ATP synthesis coupled proton transport (GO:0015986)
Danio rerio, FishEnrichr library GO Biological Process 2018

Set type: genes annotated to a Gene Ontology biological process

Genes (11):
atp5f1d, atp5mc1, atp5mc3a, atp5mc3b, atp5mg, atp5pb, atp5pd, cox5b2, cox5ba, cox5bb, cyc1
